Organism: Homo sapiens
Source: Harmonizome dataset Pathway Commons Protein-Protein Interactions
Set type: interacting protein
Association: protein-protein associations from low-throughput or high-throughput protein-protein interaction data
Measurement: association by data aggregation

Genes (150):
CBL, SRGAP2, APP, CLASP2, NAV1, TANC2, NF1, USP54, KIF1C, CDK16, MARK2, SMURF1, TPD52L1, GARRE1, RHOC, RALGPS2, CRTC3, YWHAQ, RTN4R, NCKIPSD, SH3RF3, GIGYF2, TBC1D22B, SHROOM3, RAPGEF6,
STAM, CEP170B, GRIP1, IRS4, PKP2, PPM1H, EPB41L3, TRIM32, TSC2, ABLIM1, IRS2, R3HDM1, HDAC7, MARK3, ARHGEF2, SACK1B, NADK, PUM1, ZCCHC8, EDC3, CLASP1, TBC1D4, DENND4A, ARAF, UBC,
R3HDM2, PTPN14, YWHAH, EIF4E2, CDC25C, PPFIA1, RHOA, MTMR12, BLTP3B, CRTC2, SORBS3, PTPN13, CDK17, BAIAP2, SHKBP1, CCDC6, RAF1, KIF1B, LIMA1, TBC1D22A, DENND1A, DOCK11, YWHAB, CDK18, WNK1,
SORBS1, HGS, CAMKK1, LARP1, TP53BP2, USP8, KLC4, DMTN, FOXO3, EXO1, PPP2R5D, GAPVD1, TGFBR1, SAMD4B, PI4KB, RICTOR, VPS33B, CYLD, NELFA, MTREX, LMO7, YWHAG, NCKAP1, MAP2K2, CYFIP2,
GIGYF1, PLEKHA5, HDAC5, DENND4C, MARK1, MAST2, TBC1D5, CEP170, PLEKHA7, PIK3C2A, REEP4, KSR1, SORBS2, RAB11FIP2, PAK4, TBC1D1, PHLDB2, LUZP1, AMPD2, RAC2, RASAL2, SAMD4A, KIAA0930, PFKFB2, KIAA1671,
SH3PXD2A, ZFP36L2, SIPA1L3, TTC28, YWHAZ, MAP2K1, TAX1BP3, STK3, BAD, HDAC4, PARP8, AGAP3, BRAF, NELFB, SH3RF1, VIPAS39, CDC42EP1, RAB11FIP1, GOPC, PPFIBP1, KLC2, RAC1, MAP3K2, DDX6, YWHAE

Gene list: RTKN
rhotekin. This gene encodes a scaffold protein that interacts with GTP-bound Rho proteins. Binding of this protein inhibits the GTPase activity of Rho proteins. This protein may interfere with the conversion of active, GTP-bound Rho to the inactive GDP-bound form by RhoGAP. Rho proteins regulate many important cellular processes, including cytokinesis, transcription, smooth muscle contraction, cell growth and transformation. Dysregulation of the Rho signal transduction pathway has been implicated in many forms of cancer. Alternative splicing results in multiple transcript variants encoding different isoforms. [provided by RefSeq, Jul 2008] (NCBI Entrez Gene Database, 6242)
Link: http://www.ncbi.nlm.nih.gov/gene/6242
